GO term: regulation of lysosomal protein catabolic process
Species: Gallus gallus
Database: Gene Ontology annotations
Description: Any process that modulates the frequency, rate or extent of lysosomal protein catabolic process.
Identifier: GO:1905165
Synonyms: regulation of cellular protein breakdown in lysosome; regulation of cellular protein catabolic process in lysosome; regulation of cellular protein catabolism in lysosome; regulation of cellular protein degradation in lysosome; regulation of lysosomal protein catabolism; regulation of lysosomal protein degradation
Parent terms: is a regulation of protein catabolic process in the vacuole
Regulates: regulates lysosomal protein catabolic process
Child terms with annotated genes: negative regulation of lysosomal protein catabolic process (2); positive regulation of lysosomal protein catabolic process (3)
Aspect: biological process
Evidence codes: IEA electronic annotation

Genes annotated directly (1):
- ATP13A2 (ATPase 13A2): involved in, IEA

Further genes annotated to more specific terms (5):
VPS35, LRP1, USP8, MARCHF2, LAPTM5
